Gene list: P2X7 receptor signalling complex
Species: Homo sapiens
Database: Harmonizome dataset CORUM Protein Complexes
Link: http://mips.helmholtz-muenchen.de/genre/proj/corum/complexdetails.html?id=725
Set type: protein complex
Association: protein-protein complex associations from curated complexes
Measurement: association by literature curation

Genes (11):
- ACTB (actin beta)
- ACTN4 (actinin alpha 4)
- HSP90AB1 (heat shock protein 90 alpha family class B member 1)
- HSPA1A (heat shock protein family A (Hsp70) member 1A)
- HSPA8 (heat shock protein family A (Hsp70) member 8)
- ITGB2 (integrin subunit beta 2)
- LAMA3 (laminin subunit alpha 3)
- MPP3 (MAGUK p55 scaffold protein 3)
- PI4KA (phosphatidylinositol 4-kinase alpha)
- PTPRB (protein tyrosine phosphatase receptor type B)
- SVIL (supervillin)
